# monoatomic cation transport

Organism: Macaca mulatta
Source: Gene Ontology annotations
Aspect: biological process
Further genes annotated only to more specific terms: 616
Evidence codes: IBA biological aspect of ancestor; IEA electronic annotation

The directed movement of a monoatomic cation, into, out of or within a cell, or between cells, by means of some agent such as a transporter or pore. Monatomic cations (also called simple cations) are positively charged ions consisting of exactly one atom.

Genes annotated directly (3):
- PANX1 (pannexin 1): involved in, IBA; IEA
- PANX2 (pannexin 2): involved in, IBA; IEA
- PANX3 (pannexin 3): involved in, IBA; IEA

Genes annotated directly: involved in, IEA (38):
ATP7A, ATP7B, CALHM1, CHRNB1, CNGA3, CNGB3, GRIN1, HCN4, PKD2L1, SLC30A1, SLC30A10, SLC30A2, SLC30A3, SLC30A4, SLC30A5, SLC30A6, SLC30A7, SLC30A8, SLC30A9, SLC41A1, SLC41A2, SLC41A3, SLC9A1, SLC9A2, SLC9A3,
SLC9A4, SLC9A5, SLC9A6, SLC9A7, SLC9A8, SLC9A9, SLC9B1, SLC9B2, SLC9C1, SLC9C2, SLC9D1, TMEM63C, ZNF319

Identifier: GO:0006812
Parent terms: is a monoatomic ion transport
Child terms with annotated genes: metal ion transport (530); monoatomic cation transmembrane transport (568)
